Organism: Homo sapiens
Source: GTRD 20.06 (part 2 of 2)
Method: at least one ChIP-seq meta-cluster of the factor in the promoter, -1000 to +100 bp from the transcription start site

Bound genes, continued:
DPM3 ENSG00000280161 ENSG00000267385 KMT2C METTL15 ENSG00000267047 ENSG00000255663 AARS2 CACNA1A C3orf70 ENSG00000227959 UFL1 CMC4 HNRNPD WAC ENSG00000268903 CSNK1A1P1 C1GALT1C1 TOMM70 MED18 ZBED5 ATP7B SRGAP3 SLC11A2 SNX30
ZKSCAN2 TRMT13 Z94721.1 PNO1 PRORP TG FASTKD4 ADAM15 SLC4A2 ERH ZCCHC4 ZNF211 SEC23B AC008763.1 HSD17B6 PLEKHJ1 NPEPPSP1 LINC02983 USP6NL TMEM204 MIR4258 NUDT21 FERMT3 ENSG00000201628 SSBP4
ZRANB2 MMP15 CCNE1 FGFR1OP2 PEX14 EFHB LRRC37B PBX2 ENSG00000282682 ZNF143 EEF1A1 ABCD3 PPIE LOC124902769 FRG1 RINT1 ASF1A MYLIP FAM204A COPA SNU13 SNRPF-DT ENSG00000232104 NFKBIL1 JADE2
PMPCB GOSR2 TSTD3 SKP1 COA6 ENSG00000229931 RPS19 C1RL TEX22 UBXN1 MEA1 CENPK CHMP3 PCSK6-AS1 GNA15 UBOX5 SETD1A SNHG31 MTLN AL359397.1 ATP13A1 DNAJC2 AC008406.3 PORCN ENSG00000231471
LIN52 AL592295.4 GOLGA3 RNU1-1 TMEM147 CCDC51 TEAD2 RAB1A H4C2 PTCD1 GNGT1 H2BC26 ITM2C PRR3 SEC13 AC134043.2 AL136309.4 MFN2 SERP1 UNC13B C2CD5 USP42 GIGYF2 GTF2A1 ENSG00000258957
NUDT8 TTF1 GPR176-DT COTL1 ADPRS WIPI2 TMEM11-DT PIGN ARHGAP1 WDR43 MSL2 ZFAS1 MEIS1 SNORD84 ITGA7 TRMT5 RAPGEF6 SP4 GTF2A1-AS1 SLC30A6 CCT5 COQ4 SIRT3 ENSG00000273004 ELOB
FIZ1 TRMT10B CCDC125 RAD9B ADARB1 HEXIM1 PXN-AS1 IBA57-DT PTPN11 NAT16 C1RL-AS1 RIN1 CEP95 LMNA CCND3 RNA5SP21 RPL22L1 SUPT7L PNISR RCOR1 BBLN PHF8 BLM CLN8 INO80B-WBP1
AC073389.1 RMDN3 H2BC7 WARS2-AS1 TEPSIN SLC43A3 PRDM10-DT AC110769.2 MISO1 ABCA7 EPIC1 MRPS18A ENSG00000259251 WASHC5 ENSG00000254635 CTDNEP1 RN7SL832P CPSF2 PTPN1 MIS12 ZNF589 ATOSB AC025442.1 RNU6-1055P CEBPG
LRP2BP ENSG00000231304 PIK3CD NELFB EIF3F ENSG00000197536 SFPQ SNHG17 ENSG00000281501 TADA2A OSBPL8 AC025575.2 ZNF850-DT ZNF530 CLBA1 HNRNPH3 MT2A FAM174A-DT CSTF3-DT ALDH6A1 SMC4 REL ALG1 RPS13 WARS1
KDM5D ENSG00000259522 IQGAP2 PHF12 ZKSCAN8 ENSG00000268784 PHAX ARHGEF6 REV3L REEP5 NBEAL2 GBE1 CRAMP1 UBE3C ENSG00000223745 RFX3 ENSG00000226212 FBXL3 MIRLET7IHG AGFG1 PRKCB ENSG00000276784 AC084125.1 HSPA6 ENSG00000256407
AC004803.1 GABARAP NUP88 DCP1A ZBTB7A AC019131.1 TIPE1 TOMM40 SACK1A TOB1-AS1 ENSG00000255145 YIPF5 RNU4-60P SLK U2SURP HECTD1 DOT1L TARS2 SF3B2 GDE1 LINC02985 WDR37 GINS3 UBE2L3 ENSG00000272459
NOL10 PSPC1 KIF13B SBNO1 IMPA1 BLOC1S5 RBM25 CATSPER2P1 KPNA4 ESR2 CNTRL ST3GAL4 BUB1 POLDIP3 NDUFAF1 MIR4706 BSG EIF3H SMARCD2 CBX4 PPP4C ZNF598 AL034374.1 USP38 ADAM17
PTAR1 HERC2P9 COPS3 ENSG00000279865 SMG1P1 GPR155 AC114956.1 CHLSN CARM1 TJAP1 ACYP2 H2AZ1 LNCMB1 ACKR1 PTGES3 PCBP2 GULP1 CRAT MNT SOX6 KDM5C BRPF3 RASA1 ANP32B MRPL3
NUP42 RAP2A ENOPH1 ZNF276 MRPL4 SLC35F3 ZNF626 ATL1 DRC9 STAG3L1 PIGO-AS1 TMBIM4 AL583810.1 AC100793.2 YIF1B NUDT17 GMNN ZFP36L2 SAP18 CHCHD1 ZNF839 PURB TRIM29 ENSG00000230555 FAM120AOS
ABTB1 RHOC TMEM134 ENTPD3-AS1 IRF2BP2 SSU72 S100A4 SEPTIN2 PDE8A SNORD95 ALKBH5 ENSG00000231154 GINS2 TMEM231 BORCS7 MKLN1 ENSG00000282995 STAG3L5P SRI INO80E ENSG00000223508 AL139035.1 ERCC6L2 ZZEF1 MRPL13
EIF1B DYNLT4 H2AZ2-DT CDKN1C SLC35A2 SNHG20 RANBP6 IWS1 TNKS2-DT TMX4 CCDC71L NKTR ZSCAN9 ENSG00000253669 HCFC1R1 DTD1 PSMD13 GARIN5A NRBF2 NFE2L1 ZEB2-AS1 ARRDC3-AS1 MARK4 NDC80 AC007405.3
PRIM1 KIF18A LINC01376 PSCA FUBP1 SLC39A7 FO704657.1 HIP1R GK ENSG00000258384 MTHFD2L MTERF4 H2BC11 FBXO28 GANAB CDCA7 ENSG00000226767 GMEB2 PEDS1-UBE2V1 SFMBT1 ZNF644 PPIL4 THAP1 GON4L MRGBP
VAC14 BTG2-DT HACD3 ZNF74 PTDSS2 TRAM1 RNF169 AC007563.1 SF3B3 DNAJA3 PTH2 ATP5IF1 DTL LRRC8B TOMM5 SNORD42B AAMDC P3H3 COQ9 RPS27 NBR1 MRPL20 TCEANC2 NR2F6 OSBPL11
JDP2 CD53 CD24 ENSG00000260735 CDKL1 RAB9A SARAF AC114956.3 AP005273.1 LOC101928087 GGH PURG YWHAQ MYL6B-AS1 ENSG00000236255 TOB1 LOC105370777 ZNF195 PGGT1B BNIP1 ELP5 CUX1 DPCD ENSG00000253395 AC010654.1
RDH14 DBR1 SP1 NCOA3 DGKD HMOX2 PSME3IP1 MIPOL1 ACTB ENSG00000283064 PARGP1 AC008825.1 SOD2 TRIM25 YES1 ENSG00000279861 WDFY1 NDUFC1 TRAPPC3 SPAG5 MTMR9 PON2 USP49 IPO4 KANSL1-AS1
ENSG00000223725 ADGRA2 AC009126.1 MME RFX7 ENSG00000267321 SENP1 KATNB1 RPS19BP1 TCF3 C10orf95-AS1 ATP6V1G1 FBXL20 HELQ ZNF335 GMFB AC103591.3 DPH6-DT YME1L1 SUGP1 LOC100507053 PIDD1 SNRPA COPS6 LAMTOR5-AS1
SFSWAP TXNDC5 RAB30-DT ENSG00000223791 OTUD7A PMPCA IQSEC1 GTPBP2 HSPA9 ADH5 CDC25C SP140L ENSG00000280417 ADAM9 ENSG00000276089 YIPF4 SLC67A1 FAM135A STAT2 MZT2B SET GAS5 ENSG00000282278 SPAG4 DCAF6
HNRNPC TOE1 TRAPPC9 LOC105371062 KIAA0319L TRIM46 ZHX1-C8orf76 FBXL17 TVP23C CNOT12 LINC00870 TMEM168 HSPD1 POLR3D ENSG00000224032 RNU6-29P GFI1B EIF1 ETNK1-DT SREBF1 CD3D UBXN10-AS1 PRDX3 ENSG00000246877 MORF4L1
DYNC2I2 BRIX1 MRPS21 TOMM40L EPC1-AS1 CHAC1 DIDO1 PYCR1 INO80 NRF1 INTU DUSP21 AIMP1 RPL15 TET2 ENSG00000272752 CTIF PHF7 DEK PRDM10 KMT2A ANGPTL4 COG4 RNFT1 NDUFS4
UFD1 OSMR LOC105371083 FBXO8 ENSG00000148362 RNASEK ZBTB17 PEAK1 SYNGAP1 TMEM242 ZNF267 UBE4B ATP5MC2 ENSG00000280340 IMMP1L CCDC186 MED17 GLO1 ADK PIWIL4 RN7SL471P SEC23IP PIK3CB ENSG00000271784 PNP
FAM3A TGIF2 NKRF AC008897.2 ZNF518A KANSL3 KCTD10 MAP3K6 ELF1 ENSG00000280440 MKLN1-AS SNORD15A KDM5B ENSG00000144455 TMCO1 CDK8 MIGA1 ENSG00000279113 ZCCHC17 GNA13 TRIM33 CETN3-AS1 FOXJ3 SHB ATP1A1
TRIQK SPC24 FAM138E BCL2L2-PABPN1 MUTYH RPPH1 SLC35B1 TREML2 MTMR3 DNAJB2 NIPBL MDC1 SLC7A7 ENSG00000257379 AGPAT1 MSH2 CRY2 PIGZ PPIB RPL22 FTSJ3 MIR4530 NFU1 POLK RNF220
LINC02737 C10orf88 PLEKHM1P1 COA1 XRCC6 ZNF41 PDCD6IPP2 ABT1 SLC9A6 ENSG00000267265 CSE1L APH1B FAM234A H2BC21 NUTF2 MAGEA8 ENSG00000264538 DCAF8 ZBTB44-DT LINC00667 HNRNPL SHC4 ENSG00000214900 ENSG00000269961 HIRIP3
ENSG00000144785 TXNDC15 ZC3H6 ENSG00000262728 AL354892.1 TLNRD1 RCOR3 TMEM126B RSF1 BRPF1 RBBP7 VLDLR RSPRY1 LEMD1 L3MBTL3 MTFR1L DLGAP4-AS1 TRIM6 E2F3 PTRH1 MIDN ANAPC16 ANKRD13A C1orf167 POLL
NFIA-AS1 NOP35P1 SF3B1 RN7SL2 RBM7 SIL1 TVP23B PLEKHM2 ANKRD23 ENSG00000232756 FAM228B TMEM39B UBE2E3 ACTR6 DCP1B FASTK SLC25A21 TCP11L1 EEF1AKMT2 RPS27L KCTD16 PPP1R12C ADAT2 AC016586.1 ATP5MC3
ARAP3 TRAPPC14 SNRPB ODAD4 IKZF5 MDM4 SPTA1 AARS1 PAXIP1 GVINP1 SLC30A5 PHF5A LINC01547 MARCHF8 CHM FKBP5 DYNC1LI1 CREB5 JUNB PRP4K ENSG00000254518 PSMD8 ENSG00000260806 ASAH1 FANCL
CAPZB ADAR ENSG00000272273 ENSG00000139323 ZDHHC17 PPP4R1 VPS35L RPS26 ARMC10 MCF2L2 NCOR2 BCL2L13 CHD1 TRPS1 AL590705.1 ALG3 APIP E2F6 EDEM1 NSD2 MCPH1 ENSG00000254929 GDF15 N4BP2 MAT2A
PSAP ZNF565 AP005329.3 ENSG00000279901 EPS8L2 CCDC142 UQCRH ILF3-DT MCM9 ERCC6L2-AS1 FASTKD5 RPL23AP82 PANK2 RTEL1 CDR2 PLK4 STOM ZNF692-DT SLC3A2 SAXO1 LINC01703 MACO1 TBL1XR1 REXO4 XAB2
AC013403.2 C8orf33 ITGB3BP HSPE1-MOB4 AL392046.1 C1orf74 TATDN3 FOXP4-AS1 CFL1 SRCAP ATP8A1 C5orf34 NSMAF VPS13D VPS37D RPL29 MINCR ENSG00000274760 TMEM187 CFAP20 LEMD3 MIB2 NUCLEOLIN LINC00491 LOC124900275
NUP188 AGFG2 XPOTP1 ERCC2 BRD8 MIR378D2HG EIF3D AL161937.1 KYAT1 ZNF623 SRPRA LINC03011 MAN2C1 NUCKS1 CRTC3-AS1 DENND1A EPC2 NDUFA6-DT FIP1L1 TCAM1P PCYT1A CEP170 ENSG00000180385 AC008750.5 NBR2
LIX1L-AS1 DPF2 USP25 RUMY2 ENSG00000248996 METTL8 ENSG00000236352 VSIG10L ENSG00000231881 GLI1 PIGG TP53BP2 ZNF76 TRIM58 LAMTOR1 HCFC1 POLD2 MRPL44 LINC00847 ENSG00000259467 PITX1 HLA-DMA SEC24C ZNF689 PHC1
METTL16 VPS33A SRSF1 ICMT RCN2 PCED1B FAM89A TXN2 GARRE1 GNRHR2 PHF1 FBXO30 CCDC71 ABO SSBP1 SNF8 MBD6 RHBDD3 AHI1-DT ENSG00000269032 DDX1 RB1CC1 RPL26 FOXK2 LOC100506235
CCNY BRAF AC034102.3 HOXB3 COL6A4P1 BRAP KRT18 PEX3 SPRY4 ARRB1 ZUP1 PRMT2 MARS2 AIDA TMEM222 ZNF326 TTC16 PAPOLA MTMR9LP RPAP2 ENSG00000233854 GRK3 PRSS21 MAF1 LMBRD1
ZNF678 WDR41 TNPO2 SNORA13 DDX6 GSPT1 TPRA1 FGGY ENSG00000232412 YWHAE SQSTM1 ENSG00000265916 RND2 SH3YL1 UROD NFAT5 GDA TAF11 SFXN4 CC2D1A HCG27 IL15RA PCNP TSPAN14 SIN3A
FANCD2 TCHP GOT1-DT SPTLC2 EMC1 FOXP4 NUP50-DT NKAPP1 MGME1 ENSG00000226803 STX16 PIGT SFXN5 MIR4309 SEC63 CDK5RAP1 GM2A ARHGAP12 ULK1 TRUB1 CCSAP NMD3 LUC7L3 DHX15 RBM33
WDPCP OTUB1 MED24 MPDU1-AS1 ENSG00000258539 TPI1P2 SNORD55 C19orf12 COPS2 RFC5 AL137009.1 ELL2 NSMCE2 TIAL1 ENSG00000228801 CFAP418 FAM174A EMC10 PES1 PIH1D1 AP1G1 GTF2H4 CEP120 CNOT10 JADE1
UBE2D3 ZCWPW1 ENSG00000217643 FOXA2 EEF1B2 YAF2 TRAPPC2B AC096649.1 RPS29 SMAP2 ETFRF1 RNU6-951P IGHMBP2 AL138966.2 POLR2B TMEM248 CRLF3 NFE2 PTEN ENSG00000230899 LNP1 DMXL2 POLE4 CDK5R1 TERF1
AL672277.1 ATP2B4 AL034397.2 GBF1 SRP68 CPEB4 RNPEP MADCAM1 INTS14 SIX4 ENSG00000248740 NEDD4 ZNF710 SLC38A1 CDKL3 PLA2G6 NDUFA10 SCFD1 ENSG00000261832 LOC100131496 ERLEC1 DIXDC1 LINC00898 PRR11 GPALPP1
RPL7AP54 ENSG00000259943 LINC01409 NCDN COQ10B SUPT5H ABCB7 DSN1 MGAT4B PLAAT1 NFE2L2 BLTP3B HCG20 ENSG00000133961 SNRNP40 NDUFA5 STX1B ZNF778-DT ZBTB7B NSUN5P2 SLIRP-OT1 ENSG00000262099 LOC115308161 ENSG00000249069 ENSG00000258790
B3GNT5 CXCL2 LOC124901405 MIR548XHG POLR2L HNRNPU FSD1L SYP S100Z CCDC121 QPCTL TPGS1 IGF2BP3 SERBP1 EIF3A KPNA5 NDOR1 ENSG00000272086 FZD9 SF3B6 DNAJC13 NTAQ1 ATXN10 SLC38A6 THADA
HMGXB3 MRPL39 PRPF38B FBN3 IDH3G SGSM2 DHFR2 TMEM87A STXBP3 KRT8 VAMP3 ADAP1 LINC02432 CALM2 ENSG00000202360 WTAP SLC17A5 NPAT GLRX3 ZNF721 TDP2 BCOR SYMPK SPEG ZNF460
DOCK9 ENSG00000270024 ENSG00000253853 VMA21 DLX1 SPESP1 HERPUD1 RNU7-90P RNA5SP174 FDXR ZNF2 ANAPC1 TCF4 LAMP1 ANKRD39 FARS2 DNAJB1 SP3 LINC01635 H3-3B ENSG00000274823 ENSG00000273270 MMRN2 RPS14 ENSG00000261416
ENSG00000236347 LOC105375743 PHACTR4 FBXO17 RSL1D1 RUSF1 MAPK1IP1L PAFAH1B2 MTF2 ENSG00000278144 TRMT61A RREB1 ACIN1 HAUS8 ENSG00000236269 PROSER1 ENSG00000259316 CRYAB PSME4 MIR3613 HRC AC001226.1 AP000547.3 HNRNPLL ABHD2
C2orf68 NDUFA13 TAF5 ENSG00000234350 ZNF675 VILL CHD8 NSD1 APTR MRPL21 SLC50A1 ZNF83 RPLP2 FAM168A TGIF1 NIT1 USP40 RPL13A PRSS8 CWC25 LINC01089 CDC42SE1 GADD45GIP1 LINC01215 TESMIN
AL360012.1 BRD1 THAP3 LARP4 TMLHE SP8 DAZAP2 EGLN3 NUCB2 TRMT1L C2CD2 UBE4A ZBTB4 NEURL2 TMEM128 MYO18B ERBIN CCDC163 PDE4A C5AR2 DYNC1LI2 IPO7 MICU2 KCNN4 AL132857.1
ZNF81 FRAT1 C12orf76 APEH FUZ DNAAF10 ZNF66 MRPL20-AS1 GNAS MTREX AC007950.2 MARCHF6 AC096920.1 NR2F2-AS1 STARD4 PNRC2 PTPDC1 UBXN10 MAP1LC3B HNRNPA2B1 UBE3D GEMIN7 ERI2 SF3A3 METTL17
FER TRABD RCHY1 PRCC ESRRA REEP4 OAZ3 FUS MYL4 PEX13 RPL36 USP32 KDELR1 WDR13 CBFB MAPK6-DT ENSG00000260657 THAP2 SDSL UBE2V2 SERINC3 SNORD58A MIR3912 C14orf93 ENSG00000228350
AC125603.3 LSG1 KPNA2 TRIP10 ENSG00000258677 WNK1 ENSG00000277444 EIF2B5 EIF4G3 ZNF629 UBE2Q2P7 ZNF143-AS1 PCNT ENSG00000229539 ZSCAN31 LOC100419318 SKIDA1 TMPO ERICH6 PDS5B ZMYM4 PIERCE1 HES1 POLE3 AC245014.3
PFN2 SDHAF2 DGCR2 THAP8 DUS3L AC091212.1 RBL1 PSMB5 WHR1 AC135048.3 PSMA2 RBM28 THAP9 MAZ HDGF FNDC11 GTF3A MYL12A NPTN ARL5A MRPL22 DNAJC7 BPTF ENSG00000231840 BRD7
ENSG00000255234 HNRNPAB NFYA LOC102723324 UBA2 EXOSC5 SDHC PSMD5 MIR148A SUCLG2 HNMT CNN1 SLC33A2 MATR3 MTG2 ARFGEF1-DT PFAS RNVU1-19 USP9X UBIAD1 AL023803.3 RBM33-DT SMIM26 ENSG00000229273 MUC12
H3C12 PAX8-AS1 ENSG00000253258 ZNF768 ZNF280D TRIM13 MTA1 MCL1 SLC26A11 ENSG00000256100 KCTD15 ARFGAP2 MIR17HG H2BC17 COQ3 KCTD9 FOXH1 TIMP1 HNRNPUL2-BSCL2 LINC02882 TPTEP1 AC013394.1 NELFE MRPL57 CLCNKB
PCSK6 ADGRG3 TET1 PPWD1 AC134349.1 KISS1R RFPL3S MGAT1 MAD2L1BP SETD9 PRH1 NUFIP1 MRPL35 TMEM147-AS1 MRPL40 CD101-AS1 SNORD3J HERC1 DR1 ZCCHC8 ZMPSTE24 ZNF524 H2AC11 RPS8 TMA7
SLC25A3 IPO9-AS1 RITA1 NKAPD1 ANXA1 ENSG00000260519 TSACC ENSG00000261235 ARMC8 ENSG00000280211 ENSG00000231513 DDX60L RNU6-781P ENSG00000279641 MIEF1 QKI SELENOT LERFS GABPB2 AC125494.1 XIST SKA2 CCT6A DHX29 ZRSR2
ANKRD45 CIPC HDAC4-AS1 EIF4G2 GPR137 SYNRG TMEM101 ENSG00000196741 MIR301B LSM5 PSMD14-DT AP3S2 FBXL5 SRXN1 C19orf81 AL662844.4 ENSG00000272888 PCMTD1 GOLGA4 SH2D2A SNORD26 HTATIP2 PRKG2 DIPK2A SZRD1
IFITM2 ENSG00000259826 GPSM3 LINC01929 PLS1 MRPS2 BDNF-AS DSCR8 ENSG00000237137 PHKG2 NDUFB1 CHCHD10 PHIP TPT1 SOCS5 CASS4 MRPS10 RELN UQCRB DCAF17 TXNIP MAN2A1 PVT1 LOC730098 PLTP
CYREN SLTM KANK2 C12orf56 MCEE BAHCC1 RHOH RAD21-AS1 LOC124902453 HSPA5 DCUN1D3 MYO9B KDM1A ENSG00000115239 DET1 TOR1A ST7-OT4 PRPF4 PPIH CDKAL1 MCTS2 PTHLH ENSG00000259709 KMT2D TENT2
MSL3P1 NDUFB8 IDH3B RAB11A LIN54 KLF7 SRP72 BRWD1 TAF8 RNU5B-1 SNORD48 AC009403.2 CCDC12 RNU4-39P CSTF1 ZNF865 HDDC2 RBM39 WDR31 LYRM1 AGPAT4 RNF214 POLR1F AC012358.3 ENSG00000250061
ANKRD9 ATXN2L TMEM217 ENSG00000258186 NRARP SDHB OPLAH IREB2 AC093249.2 AC006974.2 ANAPC5 ZNF681 ZNF621 TSPAN4 MSH6 LINC01287 USP34-DT NR2C2 PIGO ENSG00000258125 NOL9 NDUFB9 ZMIZ2 CBX3 TIA1
ITPRIP RRM1 UBN2 RBM42 RRN3 RPL30 RPS3 SLC25A17 SKAP2 AL355075.4 ENSG00000278822 Z98884.1 STK40 RNF166 CTTNBP2 ATP5MF-PTCD1 POLD4 ZNRF3 RNU12 MAGOHB ZNF440 MIR4435-2HG USP2 ZFAND1 ENSG00000273571
CTDSP2 WWTR1 GOLPH3 FAR2 ABCC5-AS1 SEMA7A STK4 C6orf52 SNHG32 HS2ST1 GPR176 PAFAH2 KNTC1 ZRANB2-DT ENSG00000272921 ETFB RERE IKZF4 SOHLH2 ISOC2 ZNF546 ARHGAP11B-DT SNCG RBM15-AS1 TFCP2
HMGB2 ATF4 RUSC1 MORN4 RAB5B MEF2C SRRD RBPJ BCKDHA DDX5 MRPS7 CYB5R5 GSK3B STK36 RARG THUMPD3 ZCCHC24 E2F7 NUDT5 PRKAB1 HMGN1 NHLRC3 ZBTB18 NADK2 ENSG00000268061
CCDC43 SMARCC1 RPL41 AGBL3 LGALS8-AS1 ZNF561 INHBE ENSG00000255679 AL353771.1 RTTN CCZ1B OGA WBP11 ENSG00000235370 CLDN7 LRCH3 STAT5A FCRLB MBIP LINC03021 TANK POLR1H PRELID2 BLTP3B-DT TTF2
H1-4 FREM1 E2F8 MRPS18C ATP5PF MRFAP1L2 RNF6 PCAT19 DOCK6 YTHDF3 SLC25A26 ENSG00000277994 VPS51 FIRRE PLPBP TP53BP1 FAAP20 PHC3 ERICH6-AS1 TIMM29 NRSN2-AS1 LANCL2 PLCB2 XPO1 KIF2A
SBF2-AS1 WDR82 AURKA RNF145 RPL10 RFX1 GTSF1 PTCH1 AL391988.1 DTYMK AP2A1 LRCH4 EML2 ACTR3 NANP RPS12 UBE2W NDUFS7 ARID2 CDC16 TXN PJA2 UROS NOP16 ENSG00000275198
NSMCE1 FXYD5 TAB1 ENSG00000158169 FCMR CETN3 DESI1 VPS9D1 REXO1 HARBI1 FAM193B ENSG00000237643 ZNF260 CNOT4 ENSG00000261431 ANP32A ZNF688 RNU7-27P P4HB MYL6 NAA15 GPSM1 LOC122455340 MRPL47 ENSG00000004866
PRR14 FAM117A BMS1P4-AGAP5 CTNNBIP1 EMC1-AS1 EIF1AD GSDMD TOLLIP FAM86KP RPIA TAF7 UFSP1 KLHDC4 TK2 FGD5-AS1 ECI2-DT DMTF1-AS1 TMEM209 RPF1 MIR4783 GPN1 FAM114A1 HAT1 EEF1D LINC00933
ACADSB FBXO7 TXNRD1 ENSG00000255872 TNPO3 USE1 NRIP1 MIR1302-3 TSR1 ZNF18 TOR4A C18orf54 LINC02579 STX5 AC010327.5 AC104662.2 ATL3 STX5-DT PSPH TYW5 ZNF596 ZFPM1 PIH1D2 NGRN KCNJ4
PIN1 DNAJC8 TTC21B COA3 UBAP1 DDX50 SULT1A2 H3C6 SPTSSA KDM6B NR3C1 EXD2 PUM1 MRPL19 NRM SSBP2 ATM CSNK2B ENSG00000272205 LINC02683 B4GALT1 RPL34 SAE1 ZMIZ1-AS1 LINC02864
KLHL8 SHLD2 UBN1 PSMB6 NDUFB5 SF3B5 BAX MIR7-3HG MRPL16 TDH ATF6 LINC01366 H4C3 PPP1R14B ENSG00000280426 SF3B4 EIF3E RPL24 AC011445.2 ZBED5-AS1 UBE2R2 TBL1X STX18 KPNB1 ENSG00000259692
TACC1 HEXIM2 FBXO45 RPL32 ZSWIM1 SMARCAD1 ZEB1-AS1 CLDND1 SNRPF GSE1 KPNA6 FAM88B SETD5 AC015802.4 ZNF451 KDM4D CHD4 PTPRA LRIG2-DT AC142472.1 RPAIN INO80D FBXW5 NAV2 TRIR
EIF4E ZNF606-AS1 HDAC4 NINJ2 SETDB2 CANX TSKU HNRNPH1 SNAP23 RAD52 WDR74 ENSG00000240790 TTLL12 NIFK AC025287.2 VPS29 ENSG00000233797 TMEM18 RC3H1-DT BTG2 ENO3 TOMM22 CLDN12 AAR2 RLF
ENSG00000228293 KCTD20 APOOL EAPP USP46-DT RBM4B MIR191 BCL2L2 SEC23A NSRP1 GBA1 ERC1 MOB4 PLEKHB2 ENSG00000273106 TPD52L1 MEF2A SEC1P PAGE5 CCT6B CAB39L HNRNPA1 GDI2 PPOX CCDC86
MTERF3 ATP8B1-AS1 MRPL46 CDC26 MIR4466 CSNK1A1 ENSG00000248215 DRC8 RPSA LEF1 RNASEK-C17orf49 EAF1 PPP1R37 AP000893.2 PPP1R10 MAP2K1 CDHR3 WDR48 ENSG00000278045 ENSG00000260927 CAPG PUM2 MDH1 PRMT5-DT LRFN3
USF1 LINC01132 CLK4 SNX25 ZNF736 SNHG33 AC025162.2 METTL6 OXA1L ENSG00000253603 ENSG00000198106 RNU6-1219P CYP51A1-AS1 MIR4727 NOP53 ENSG00000283138 SMG8 KCTD5 HNRNPUL1 PFDN5 HDAC6 TRG-AS1 IGSF1 TTC9C TMEM258
KLHL20 SUV39H2 MLF2 SCAP TEX30 LINC01003 FNTA ACAD10 ARV1 RAB27A PIK3R3 TM9SF4 SUGT1-DT PUS10 DTWD1 PNPLA4 SLC25A12 MRPL52 SLC9B2 KRTCAP2 MBTPS2 WT1-AS MCCC2 DHPS MIRLET7I
FAIM RABEP2 ATP1B3 RAVER1 ENSG00000197182 CAPN12 ENSG00000272617 LPXN BRF2 NAA16 MRPS27 ERCC5 MIR3667HG PNPLA1 LINC02105 SMIM2-AS1 RNU6-169P INPPL1 NIFK-AS1 MBNL1 MSH5 SLC38A5 ENSG00000228600 LACTB ZNF613
CCAR2 ENSG00000228327 VPS54 CEP43 WDR26 CENPT DAPK2 HADHA KCNC3 NSUN3 PIP4P2 ENO1 SPCS2 PPP1R16A CTSA GPRC5D-AS1 WRAP53 TSN NUP160 MRPS11 ENSG00000243280 STX16-NPEPL1 VMP1 RALA MUC1
CCAR1 FAM174C AC136475.3 ZNF771 CEP20 RPS10-NUDT3 MGRN1 ARMCX5 MED14 ENSG00000275294 RC3H1 ITPRIPL2 RAB4B SEPTIN5 LINC02577 PRDM2 DMTF1 ENSG00000188002 OLA1 SMG7-AS1 ENSG00000269590 DNAJB6 GOSR1 SYAP1 TMC6
RPTOR MAPK6 CCDC167 NSUN4 ENSG00000215067 KIAA1958 ZNF606 GATA1 SMARCAD1-DT ASH1L SKIC8 GPANK1 LYPLAL1-DT MRPL27 AL121944.1 AMIGO2 LZIC INO80B CREB3 IRF2BPL JRK LINC00520 CCDC47 FLJ46284 DDX23
AC018761.3 HMGCL GALNT8 GFPT1 NBN SRF AL353803.4 EMC7 CD22 ENSG00000246982 ENKUR PGBD2 ENSG00000256591 NUFIP2 RBM8A TAL1 VGLL4 GPCPD1 SMG5 RBMX LGALS8 HEPH CDKN2D ARMCX5-GPRASP2 AP000894.4
SPIN2B ENSG00000223546 NUSAP1 ENSG00000275559 AL691403.2 ZBTB20 LIPE STK11 CCDC66 AGAP3 ENSG00000272677 MRPL38 ING5 GABPA ZNF429 ZNF425 ANP32E NOC4L EEIG1 EP300 ENSG00000229282 CLASP1 CDCA3 LIG4 AC013565.3
TBC1D23 TBC1D14 SATB2 LMNB1 FERRY3 LINC02901 EXOG SAMD4B Metazoa_SRP RNF141 EEFSEC PCNX4 DENND3 SLC25A21-AS1 ENSG00000267858 CFAP58-DT ENSG00000271040 COQ8A EZR ARFGEF1 NUDCD3 AC083843.2 DNAJB5 AC004233.3 TRIM52
MAP4K5 WDR25 ATN1 CDK5RAP2 RLIM PAIP1 DDX17 SCMH1-DT GANC BTBD19 AL592166.1 MIR1538 COMMD4 ADGRV1 LYRM4 GAPDH WASHC4 RPL9 MECOM TMEM138 ZNF714 PPP4R3B LSM8 EXOSC9 METTL4
PPFIA4 SOCS2-AS1 SLC25A44 CNPY2 ZNF749 TIMM17A RHOBTB3 LRRC47 KLC1 ENSG00000252211 OSTM1 TBC1D22B TMEM267 ZNF547 FTSJ1 ARAP1 AC018926.2 MTCP1 USP48 RSBN1 EPDR1 BCAT2 MED6 ENSG00000270811 AMZ2
ENSG00000250984 PCGF5 ZNF70 SIVA1 EIF2AK3 XRCC4 LOC124902629 RPL17 NNMT ZZZ3 UBAC2 BTBD10 CCDC59 HNRNPA3 TADA1 PAIP2 CRADD-AS1 UNC13D RBM23 SPTLC1 ADAMTS3 ENSG00000245281 EEF1AKMT3 ENSG00000248275 TMA16
C8G MED22 AL138831.1 CDCA2 SUGT1P1 GORAB-AS1 ZNF286B RSBN1L CYB561A3 SNHG29 SIK2 LBX2 PTBP1 SERF2 ENSG00000272916 ORC1 MITD1 TIPIN LIN28B-AS1 CLK1 KMT5B NDUFS6 LTAP1 PSMC6 HSD17B8
AC017002.1 C3orf38 COX16 ENSG00000258741 TM2D1 ENSG00000259784 ABALON PPCS DYNLL2 DNAI7 UBA1 RNVU1-15 HDLBP NMT1 ZNF638 SNRNP70 PDLIM5 UBE2Q2P6 AL162231.2 NSL1 RAD21 INPP5F AC116021.1 ENSG00000271855 SHOX2
KRABD5 SELPLG CSPP1 RPL38 KEL HMGA1 LINC00896 NPHP3 MFF RWDD2B RRAGA SLC12A8 SQLE-DT SLC25A5 RPL34-DT PKM PPARG HMGB1 AC242426.2 FBXO11 AGBL5-AS1 CWC27 SON ZNF726 ENSG00000230185
BSDC1 MIR3163 CKS1B AC005562.1 FEN1 AL158832.1 PRKDC HLA-DMB PIGA RIOX2 CEP350 RUFY1 POLR1HASP COIL ABL2 ATP9B SBNO1-AS1 RAB2A ANXA11 QTGAL BLOC1S5-TXNDC5 SLX4IP LRPAP1 BBS1 TYW1
GCDH GALK2 AMMECR1 RUBCNL GHITM ENSG00000226864 C1orf216 HSPE1 ENSG00000241353 GHRHR DCLRE1A BCAR1 ENSG00000278050 GPATCH4 GOLGA8B SRP9 KANSL1 MARCHF6-DT GSPT2 SCMH1 ZFX-AS1 MCM5 ACSL4 AL109811.4 SLC8A2
KCNIP2-AS1 DGLUCY COA6-AS1 ARMH4 ENSG00000276302 UBE2D2 NKIRAS1 ATG101 APBB3 PGD ZNF586 ENSG00000227543 G6PC3 NDUFC2-KCTD14 IRAG1-AS1 SLC35B2 UBE2K CTCFL ENSG00000271361 HACD2 ERCC1 MOCS3 RN7SKP168 CACYBP DERL2
TMEM69 ADGRE2 POLR2M SAFB2 USPL1

Factor: NFRKB (nuclear factor related to kappaB binding protein)
